Gene list: regulation of vascular endothelial growth factor production
Species: Homo sapiens
Database: Harmonizome dataset GO Biological Process Annotations
Description: Any process that modulates the frequency, rate, or extent of production of vascular endothelial growth factor. (Gene Ontology, GO_0010574)
Link: http://amigo.geneontology.org/amigo/term/GO:0010574
Set type: biological process
Association: gene-biological process associations from curated gene annotations
Measurement: association by literature curation

Genes (29):
- ADORA2B (adenosine A2b receptor)
- ARNT (aryl hydrocarbon receptor nuclear translocator)
- ATF4 (activating transcription factor 4)
- BRCA1 (BRCA1 DNA repair associated)
- C3 (complement C3)
- C3AR1 (complement C3a receptor 1)
- C5 (complement C5)
- CCBE1 (collagen and calcium binding EGF domains 1)
- CCL2 (C-C motif chemokine ligand 2)
- CCR2 (C-C motif chemokine receptor 2)
- CYP1B1 (cytochrome P450 family 1 subfamily B member 1)
- EIF2AK3 (eukaryotic translation initiation factor 2 alpha kinase 3)
- FLT4 (fms related receptor tyrosine kinase 4)
- GATA4 (GATA binding protein 4)
- HIF1A (hypoxia inducible factor 1 subunit alpha)
- HPSE (heparanase)
- IL1A (interleukin 1 alpha)
- IL1B (interleukin 1 beta)
- IL6 (interleukin 6)
- IL6ST (interleukin 6 cytokine family signal transducer)
- ISL1 (ISL LIM homeobox 1)
- NDRG2 (NDRG family member 2)
- NODAL (nodal growth differentiation factor)
- NOX1 (NADPH oxidase 1)
- PTGS2 (prostaglandin-endoperoxide synthase 2)
- RORA (RAR related orphan receptor A)
- SULF1 (sulfatase 1)
- SULF2 (sulfatase 2)
- TGFB1 (transforming growth factor beta 1)
